# RANOLAZINE

Organism: Homo sapiens
Source: DSigDB
Evidence: approved drug, PubChem bioassay activity

Targets (4):
- CHRM4 (cholinergic receptor muscarinic 4)
- ITGA4 (integrin subunit alpha 4)
- SCN4A (sodium voltage-gated channel alpha subunit 4)
- SCN5A (sodium voltage-gated channel alpha subunit 5)
